Organism: Mus musculus
Source: Gene Ontology annotations
Aspect: biological process
Evidence codes: IBA biological aspect of ancestor; IEA electronic annotation; IEP expression pattern; IMP mutant phenotype; ISO sequence orthology

Genes annotated directly (10):
- Dab1 (disabled 1): involved in, IEP PMID:20711475
- Dctn1 (dynactin 1): involved in, IEA; ISO
- Foxp1 (forkhead box P1): involved in, IEP PMID:20711475
- Gli2 (GLI-Kruppel family member GLI2): acts upstream of or within, IMP (results in development of neural tube floor plate) PMID:11748151
- Lhx1 (LIM homeobox protein 1): involved in, IEP PMID:20711475
- Lrp8 (low density lipoprotein receptor-related protein 8, apolipoprotein e receptor): involved in, IEP PMID:20711475; IBA
- Pax6 (paired box 6): involved in, IMP PMID:20844123
- Reln (reelin): involved in, IEP PMID:20711475
- Vldlr (very low density lipoprotein receptor): involved in, IEP PMID:20711475
- Vstm5 (V-set and transmembrane domain containing 5): involved in, IEP PMID:25826454

Further genes annotated to more specific terms (49):
Gigyf2, Gbx1, Olig2, Mir19b-1, Zc4h2, Nkx2-2, Gdpd5, Hoxc10, Lmo4, Isl2, Dmrt3, Shh, Mir19a, Foxn4, Tctn1, Cacna1a, Sox1, Cln8, Olig3, Tbx20, Dync2h1, Akt1, Mir17, Ighmbp2, Sertm2,
Lhx4, Lhx3, Dicer1, Mir92-1, Mir18, Arhgap36, Ift172, Dll4, Mnx1, Ascl1, Ptch1, Phox2a, Gata2, Hoxd10, Scyl3, Isl1, Dbx1, Nfe2l1, Scyl1, Lbx1, Abt1, Gli3, Lonrf2, Mir20a

GO term: ventral spinal cord development
The process whose specific outcome is the progression of the ventral region of the spinal cord over time, from its formation to the mature structure. The neurons of the ventral region of the mature spinal cord participate in motor output.
Identifier: GO:0021517
Parent terms: is a animal gross anatomical part developmental process; part of spinal cord development
Child terms with annotated genes: ventral spinal cord interneuron differentiation (11); spinal cord motor neuron differentiation (43)
